Organism: Homo sapiens
Source: Harmonizome dataset CTD Gene-Disease Associations
Set type: disease
Association: gene-disease associations by manual literature curation
Measurement: association by literature curation

Genes (10):
IL10 MUCL1 CTSD ALDH2 GNB1 IL1B VEGFA TIMP1 SNCB NDUFS2

Gene list: Endophthalmitis
A globe disease that is characterized by inflammation of the inside of the eye. (Human Disease Ontology, DOID_4692)
Link: http://ctdbase.org/detail.go?type=disease&acc=MESH:D009877
